# calcium-mediated signaling

Organism: Xenopus laevis
Source: Gene Ontology annotations
Aspect: biological process
Evidence codes: IDA direct assay; IEA electronic annotation

Any intracellular signal transduction in which the signal is passed on within the cell via calcium ions.

Genes annotated directly (1):
- p2ry11.L (purinergic receptor P2Y, G-protein coupled, 11 L homeolog): acts upstream of or within, IDA PMID:17977530

Genes annotated directly: acts upstream of or within, IEA (6):
rcan1.L, rcan1.S, rcan2.L, rcan2.S, rcan3.L, tpcn2.L

Further genes annotated to more specific terms (5):
ppp3cc.L ppp3ca.S ppp3cb.L ppp3ca.L ppp3cc.S

Identifier: GO:0019722
Synonyms: calcium ion signaling; calcium signaling; calcium signalling; calcium-mediated signalling
Parent terms: is a intracellular signaling cassette
Child terms with annotated genes: calcineurin-mediated signaling (5)
